meiotic DNA recombinase assembly
Xenopus tropicalis, Gene Ontology annotations

During meiosis, the aggregation, arrangement and bonding together of strand exchange proteins (recombinases) to form higher order oligomers on single-stranded DNA.

Identifier: GO:0000707
Parent terms: is a DNA recombinase assembly; is a meiosis I cell cycle process
Aspect: biological process
Evidence codes: IBA biological aspect of ancestor

Genes annotated directly (1):
- rad51c (RAD51 paralog C): involved in, IBA
